# dre-miR-203a

Organism: Danio rerio
Source: miRecords validated targets

Validated targets (1):
- lef1 (lymphoid enhancer binding factor 1): PMID 19015519
